CUGGGCU
Gallus gallus, miEAA, miRBase Seed family mature

microRNAs (2):
- gga-miR-6637-3p
- gga-miR-7482-5p
